Set: PMC7672319-mmc4.xlsx-ApoptosisMSigDB62 ORdeath-GO INTRINSIC APOPTOTIC SIGNALING PATHWAY IN RESPONSE TO DNA DAMAGE BY P53 CLASS MEDIATOR TP53
Species: Homo sapiens
Database: Enrichr library Rummagene transcription factors
Study: PMC7672319
Set type: gene sets mined from supplementary tables of open-access papers
Resource: https://rummagene.com/

Genes (31):
- AEN (apoptosis enhancing nuclease)
- BAG6 (BAG cochaperone 6)
- BCL3 (BCL3 transcription coactivator)
- BRCA2 (BRCA2 DNA repair associated)
- CDIP1 (cell death inducing p53 target 1)
- CDKN1A (cyclin dependent kinase inhibitor 1A)
- DDIT4 (DNA damage inducible transcript 4)
- DYRK2 (dual specificity tyrosine phosphorylation regulated kinase 2)
- EP300 (EP300 lysine acetyltransferase)
- HIPK1 (homeodomain interacting protein kinase 1)
- HIPK2 (homeodomain interacting protein kinase 2)
- MNDA (myeloid cell nuclear differentiation antigen)
- MSH2 (mutS homolog 2)
- NUPR1 (nuclear protein 1, transcriptional regulator)
- PGAP2 (post-GPI attachment to proteins 2)
- PHLDA3 (pleckstrin homology like domain family A member 3)
- PMAIP1 (phorbol-12-myristate-13-acetate-induced protein 1)
- PML (PML nuclear body scaffold)
- PPP2R5C (protein phosphatase 2 regulatory subunit B'gamma)
- PYCARD (PYD and CARD domain containing)
- PYHIN1 (pyrin and HIN domain family member 1)
- RPS27L (ribosomal protein S27 like)
- SHISA5 (shisa family member 5)
- SIRT1 (sirtuin 1)
- SNW1 (SNW domain containing 1)
- TMEM109 (transmembrane protein 109)
- TOPORS (TOP1 binding arginine/serine rich protein, E3 ubiquitin ligase)
- TP53 (tumor protein p53)
- TP63 (tumor protein p63)
- TP73 (tumor protein p73)
- USP28 (ubiquitin specific peptidase 28)
